# BRF2 (BRF2 general transcription factor IIIB subunit)

Organism: Homo sapiens
Source: ChEA3 tissue library, endocrine glands
Content: genes co-expressed with the factor in samples of this tissue

Co-expressed genes (300):
IFI27, FAM153CP, SPAG16, AC243587.1, HMGN2P5, RPS11P1, RP11-718B12.1, RP11-428O23.1, SUMO2P3, OR1N2, CH17-8C20.4, HNRNPUP1, SPAG11B, RP11-104C4.6, RP11-87C12.2, RBMXP2, GLYAT, RP11-157L3.11, AC092610.12, LGALS9C, TIMD4, TMEM52, AC011380.8, LRRC74BNL, RP11-58K22.2,
CHRDL2, AC011530.4, CHCHD2P9, SPATA2P1, RNF208, C11orf24, PTPN5, FAM110D, RP11-669B18.1, RP11-378G13.2, TRIM31, UGT8, CTD-2290C23.1, CSTL1, RP11-815N9.2, RPL37P2, BRMS1, VHL, CTRL, SFR1, GPX1P2, LIMD2, DTNBP1, CDT1, CCDC74BP1,
RNF222, AC009299.4, NCOA5, PNLIPP1, CTD-2568A17.1, CDNF, CDC42P6, LGALS9, CD6, CCDC137, ACTR6, DNAJC17, TAF10, CPLX4, TMEM256-PLSCR3, RP1-217P22.2, RP11-613M10.9, UQCRFS1P1, TCF21, NPM1P27, FABP3, PTPN6, LGMNP1, CTD-2331H12.8, ATP5F1AP2,
CHIAP2, TRIM73, RP11-216N14.7, RNFT1, SETD6, TBCB, RPL5P8, CHEK1, USP29, HEPHL1, NDP, PITPNB, TMEM35A, GLUD2, PCBD2, ASZ1, ACTR3B, RBM10, PCDH11Y, NOS2, PRF1, MED15, BMS1P17, SEM1, PCDHB13,
DSTNP2, SCTR, PARVB, PLAAT4, PSME2P2, TMEM150B, SNRPD3, NIPAL2, RPL15P2, CLEC3A, RP11-346I3.2, NGDN, DCDC1, GPX1P1, NYAP2, COA6, ESS2, RPL29P12, WDR81, NAP1L6P, BGLAP, RP11-542C16.2, ELP4, TMEM145, C8orf82,
FUT2, RP11-15J10.8, KDM4D, CD33, AGXT, WFDC1, NPDC1, CCDC150, NRDC, GIPR, ATCAY, MATK, MAN2B2, ZNF69, NDUFA2, OR51E2, RPSAP36, BRDT, GSDMC, ZNF74, LIPT1, AMER3, CRTAM, FOXO6, GRAMD1A,
FBXO24, SAMD5, CTD-2026D20.3, MYBBP1A, RP11-75L1.2, HSH2D, GPR141, SLC7A13, MEAF6, GGNBP2, PECR, NDUFS8, AC004158.1, TUFM, CHP1, UBAP1L, SPAG8, NDUFV2P1, UQCRC1, RBFA, IFT56, TZMP1, APOBEC3F, RP11-190G13.4, RP11-490G8.1,
ACOT2, TAMM41, NDUFB2, ADCY2, DUSP23, RP11-763B22.3, RP11-597D13.7, PACRG, NLRP12, SEC14L5, RP11-343B5.1, TPTE2P6, NIM1K, KRT15, PSME2, SGK3, FAM221B, SLCO1A2, PRMT7, RP11-531F16.3, PSKH1, MASP2, MDP1, RIPPLY3, RP1-296G17.3,
MOB3A, RAPSN, EDF1, PLSCR1, NICN1, LRRD1, FBXO16, MAMSTR, C1orf56, NOS3, TUBD1, RINL, FAM86B3P, SHF, NLRP3, NDUFS2, NAP1L3, RP11-288G3.3, CRNKL1, KCNC4, LCTL, CYP2B6, AC068522.4, ZNF19, CDH17,
UQCC3, EGFL7, XKR9, LRRC7, DMWD, RP11-216M21.1, FXR2, ZNF326, ZNF790, PRAM1, ZNF320, PNPLA1, IFI30, AIF1, SEPTIN14, IGFL4, CATSPERG, BANP, RP11-486A14.1, SPATA31A7, UBE2D2, GP6, CCR4, GHITM, RPL5P22,
NME3, SFXN3, EXOSC7, AC006335.11, PCLAF, TEDDM1, DDX56, RGPD4, RP11-108M9.5, UQCRFS1, ZSCAN2, RP11-972K6.1, E2F2, MBD4, STEEP1, RP11-484L7.2, RP11-555K12.2, RPL29P33, ERP29P1, RP11-272G22.2, RP11-409K15.1, MTCO2P15, RP11-277B15.1, TUBB7P, SMIM11B,
MPP4, SNRPB2, DAZAP2P1, RFC2, GBP6, HMGN2P27, TCEANC2, RP11-331G2.6, POTEF, GPT2, RPS2P35, CYP4F8, TUBBP10, CDC20P1, RP11-570P14.1, RP11-211N8.3, PTTG2, RP11-820K3.2, RP11-509M23.1, RPL21P131, RPL21P28, SETD1A, RP4-673D20.3, AC008264.4, AP000662.9
